Organism: Homo sapiens
Source: DGIdb

Targets (4):
- HRH2 (histamine receptor H2): agonist; GuideToPharmacology
- HRH1 (histamine receptor H1): inhibitor; GuideToPharmacology
- HRH3 (histamine receptor H3): agonist; GuideToPharmacology
- HRH4 (histamine receptor H4): agonist; GuideToPharmacology

Compound: IMPROMIDINE
